Disease: Mismatch Repair Cancer Syndrome 2
Species: Homo sapiens
Database: Rat Genome Database disease ontology annotations
Identifier: DOID:9005761
Synonyms: MMRCS2
Parent terms: is a mismatch repair cancer syndrome
Evidence codes: IAGP association of genotype and phenotype

Genes annotated directly (1):
- MSH2 (mutS homolog 2): IAGP from ClinVar; IAGP from OMIM; IAGP from ClinVar PMID:10190329; 15 more
